Organism: Homo sapiens
Source: ChEA3 tissue library, lymphatic
Content: genes co-expressed with the factor in samples of this tissue

Co-expressed genes (300):
MARCHF7, GNPDA2, ANAPC13, NDUFA5P6, ZNF582, GTF2H1, LYSET, ZNF30, ZNF501, FAM114A2, POLR3F, ZNF285, UNC50, ETAA1, METTL14, FPGT, RNF146, SMCO3, CTSO, TVP23B, FBXO4, TRAPPC6B, PPCS, THUMPD1, KRCC1,
ATAD1, TCEAL8, MTERF2, RP11-724O16.1, TMEM126B, ACTR10, FAR1, ZNF181, ZNF271P, INSIG2, CNOT7, CDADC1, ARL6, VTI1BP1, SNX14, COQ3, C11orf58, ATG5, ZNF880, UBLCP1, TMEM242, UBA3, RARS2, FASTKD3, BNIP2,
EID1, HNRNPH2, TSTD2, EIF4A1P3, CNOT8, CALM2, SPAG16, RPS4XP17, SMARCE1, RPL5P34, EXOC1, PIGK, ARMCX5, DNM1L, ABRAXAS2, XXBAC-BPG181M17.5, DYNC1LI1, PNRC2, KBTBD2, NUP54, SERINC1, RP11-632C17__A.1, FAM9C, BEX4, INTS4P2,
SLITRK2, PDHB, AC084219.2, ALKBH8, TMEM151B, SAR1A, ERGIC2, DAQB-143M3.10, RAB5A, CTC-448F2.6, REEP5, ALKBH1, BCLAF1, GORAB, DDX50P2, KCTD9, CCDC68, SNAP91, SLC66A3, CHMP5, SPINK8, TTC27, ZNF287, MOB4, ERLEC1,
ATG12, ABCA11P, PPIL4, MRPL50, MICU3, FANCL, FABP5P1, CLDN22, RAB11A, PSMC6, PCDHA1, STARD3NL, CABCOCO1, RECQL, CNBP, ZNF879, VTI1B, AP1AR, GVINP2, SLC35B3, PRKAA1, NGDN, BDH2P1, RP11-756P10.3, TCEAL2,
NPY1R, TMX3, AC098614.2, RPL21P119, PSMD10, KATNA1, RBM45, IFT52, SETP4, SNX6, SEPTIN7, COMMD3-BMI1, CHIC1, RP11-849F2.7, MBLAC2, CCDC82, NIPSNAP2, EFCAB14P1, CTD-2132N18.3, OSTC, ISY1, PHF5A, NUFIP1, RPS3AP5, UPRT,
ELMOD2, ITM2B, RP1-215K18.4, EIF4BP7, MATR3, DDX60, POLR2B, TMED10P2, CEP15, SMIM30, ELAC1, ESF1, ZNF578, RP11-278C7.1, LTV1, PEX3, CDC50A, CTD-3105H18.4, IDNK, PPP2R3C, KIFBP, SLC25A46, MTRES1, TSPAN2, ZNF354A,
SFR1, OR5G5P, ZNF441, MRFAP1L1, CAPZA2, RP11-861E21.3, ZNF577, MIX23P1, DCAF12L1, TMEM230, SUMO2P1, TTC1, ARMC2, ZMYND11, CTC-563A5.4, RP11-266L9.4, OSTM1, PCNP, RP11-96K14.1, IFIT5, RNF170, CLEC12A, FAM174A, KIAA1586, SUMO2P3,
YWHAB, CBX3, POLR3GL, YAE1, LAMTOR3, WBP4, TSNAX, BMS1P10, IFIT2, CADM2, EIF2S1, FAM209B, RP4-635E18.9, HACL1, ZNF449, CWC27, NSA2, MRPL30, DNTTIP2, ZFAND1, ZNF625-ZNF20, GTF2A1L, KRR1, GDAP1, AC090498.1,
CFAP126, STAG1, TOMM20L, DRC5, PCMTD1, MS4A3, ZNF300P1, RBM22, MAP3K7, CHMP3, NEK3, TWF1, KLHL20, NAA30, TIGD6, TMEM14C, RPL22P18, RP13-104F24.1, RP11-500M8.7, LEPROT, RP11-344P13.3, PLRG1, TMEM218, PDCD6IP, STXBP3,
RBM7, CDC26, UEVLD, RP11-318A15.7, DIRAS3, ARL8B, ZCRB1, GOPC, C1GALT1C1, CTC-232P5.4, ZNF542P, EIF1P7, DDX1, RP11-346C16.4, DADB-127H9.10, LDOC1, OTUD6B, TBK1, MORF4L1, AC004158.1, SYPL1, AC072052.7, NUDT2, RSPO1, SLC35G1,
RIOK2, TINF2, CTD-3236F5.1, SPATA9, SENP6, ARL6IP5, RPL12P27, HMGN3, RP11-50D9.1, AZI2, SPART, RP11-49C9.2, SRP9, NUDCD1, TBC1D23, RP11-397E7.1, TTF1, GABPA, EMC2, GOLGA6L5P, RP11-367E12.4, CCDC43, MFF, COPS4, ZSCAN26

Transcription factor: ZNF502 (zinc finger protein 502)
